vesicle
Bos taurus, Gene Ontology annotations

Any small, fluid-filled, spherical organelle enclosed by membrane.

Identifier: GO:0031982
Parent terms: is a membrane-bounded organelle
Child terms with annotated genes: vesicle membrane (724); vesicle lumen (11); intracellular vesicle (1498); extracellular vesicle (61)
Aspect: cellular component
Further genes annotated only to more specific terms: 1500
Evidence codes: IBA biological aspect of ancestor; IDA direct assay; IEA electronic annotation; ISS sequence or structural similarity

Genes annotated directly (12):
- ABCC2 (ATP binding cassette subfamily C member 2): is active in, IEA
- AHSG (alpha 2-HS glycoprotein): located in, IDA PMID:18597635
- ANXA2 (annexin A2): located in, IDA PMID:18597635
- ANXA6 (annexin A6): located in, IDA PMID:18597635
- DPP7 (dipeptidyl peptidase 7): part of, IEA
- DYNC1I2 (dynein cytoplasmic 1 intermediate chain 2): located in, IEA; ISS
- GAK (cyclin G associated kinase): is active in, IBA | located in, IEA
- HAS2 (hyaluronan synthase 2): located in, IEA; ISS
- MYO5A (myosin VA): colocalizes with, IEA
- PACRG (parkin coregulated): is active in, IBA | located in, IEA
- PLA2G4F (phospholipase A2 group IVF): is active in, IBA | located in, IEA
- SYBU (syntabulin): colocalizes with, IEA

Genes annotated directly: is active in, IBA (7):
- CST3 (cystatin C)
- DNAJC6 (DnaJ heat shock protein family (Hsp40) member C6)
- GGTA1 (glycoprotein alpha-galactosyltransferase 1)
- GLT6D1 (glycosyltransferase 6 domain containing 1)
- SLC34A2 (solute carrier family 34 member 2)
- SLC34A3 (solute carrier family 34 member 3)
- YKT6 (YKT6 v-SNARE homolog)

Genes annotated directly: located in, IEA (47):
GRN SLC24A4 MAPK3 NPC1 RAB29 PICALM GPRC5A AHNAK KIF9 WDFY2 G5E5G7 LOC786363 VTI1B TSPAN1 CALM2 ANO5 WDR54 APPL2 SYT8 SLC2A1 CD63 STX6 GGT1 LAMP1 ARHGEF2
RAB34 RAB32 VAMP8 PIK3C2A KIF5B STX10 RHOA RABGEF1 SNX1 MVB12A RAB38 ALS2 AKT1 STX7 MVB12B KCNN4 CLEC16A STX5 LZTS2 RAB39B SLC1A1 LGR6

Genes annotated directly: located in, ISS (5):
DCTN2, DYNC1I1, IBSP, VAMP2, VPS26A

Genes annotated directly: located in, ISS; IEA (5):
- TRAPPC4 (trafficking protein particle complex subunit 4)
- PKD2 (polycystin 2, transient receptor potential cation channel)
- CYB561D2 (cytochrome b561 family member D2)
- RIPK2 (receptor interacting serine/threonine kinase 2)
- NOD2 (nucleotide binding oligomerization domain containing 2)
